EVL
Danio rerio, FishEnrichr library Anatomy GeneRIF

Set type: genes linked to the term through PubMed papers that mention both

Genes (10):
- cfl1l (cofilin 1 (non-muscle), like)
- chuk (component of inhibitor of nuclear factor kappa B kinase complex)
- cldne (claudin e)
- epcam (epithelial cell adhesion molecule)
- irf6 (interferon regulatory factor 6)
- klf17 (KLF transcription factor 17)
- klf2a (KLF transcription factor 2a)
- klf2b (KLF transcription factor 2b)
- myh10 (myosin, heavy chain 10, non-muscle)
- pou5f3 (POU domain, class 5, transcription factor 3)
